# AGGCGGC

Organism: Mus musculus
Source: miEAA, miRBase Seed family mature

microRNAs (1):
mmu-miR-5617-3p
